Translesion Synthesis by POLH
Rattus norvegicus, Reactome, Enrichment Map gene sets

Identifier: 10184213
Note: members projected from human orthologs

Genes (19):
- Rpa1 (replication protein A1)
- Sprtn (SprT-like N-terminal domain)
- Rps27a (ribosomal protein S27a)
- Ubc (ubiquitin C)
- Polh (DNA polymerase eta)
- Rfc5 (replication factor C subunit 5)
- Rchy1 (ring finger and CHY zinc finger domain containing 1)
- Pcna (proliferating cell nuclear antigen)
- Rpa3 (replication protein A3)
- Nploc4 (NPL4 homolog, ubiquitin recognition factor)
- Ufd1 (ubiquitin recognition factor in ER associated degradation 1)
- Rfc4 (replication factor C subunit 4)
- Rfc1 (replication factor C subunit 1)
- Rfc2 (replication factor C subunit 2)
- Ubbl1 (ubiquitin B like 1)
- Ubb (ubiquitin B)
- Vcp (valosin-containing protein)
- Rfc3 (replication factor C subunit 3)
- Rpa2 (replication protein A2)
